Set: PMC3369932-pgen.1002751.s017.pdf-0-HLF HLF
Species: Homo sapiens
Database: Enrichr library Rummagene transcription factors
Study: PMC3369932
Set type: gene sets mined from supplementary tables of open-access papers
Resource: https://rummagene.com/

Genes (13):
- ACTB (actin beta)
- AJUBA (ajuba LIM protein)
- ANKIB1 (ankyrin repeat and IBR domain containing 1)
- CHAF1A (chromatin assembly factor 1 subunit A)
- CREBRF (CREB3 regulatory factor)
- FGD4 (FYVE, RhoGEF and PH domain containing 4)
- KLHL28 (kelch like family member 28)
- LYST (lysosomal trafficking regulator)
- MECP2 (methyl-CpG binding protein 2)
- MPDZ (multiple PDZ domain crumbs cell polarity complex component)
- MXD1 (MAX dimerization protein 1)
- SLC4A7 (solute carrier family 4 member 7)
- TCF4 (transcription factor 4)
